Organism: Homo sapiens
Source: Orphanet rare diseases and associated genes

Associated genes (1):
- QRSL1 (glutaminyl-tRNA amidotransferase subunit QRSL1): disease-causing germline mutation(s), PMID:30237576 PMID:30283131

Disease: QRSL1-related combined oxidative phosphorylation defect
A rare mitochondrial disease characterized by prenatal or early infantile onset of severe cardiomyopathy, failure to thrive and global developmental delay, sensorineural hearing loss, and severe lactic acidosis. Hepatic involvement and adrenal insufficiency, as well as encephalopathy and anomalies of deep gray matter structures on brain MRI have also been reported.
Identifier: ORPHA:570491
Parent terms: is a Mitochondrial disease with hypertrophic cardiomyopathy; is a Mitochondrial disorder due to a defect in mitochondrial protein synthesis
